ETV7 (ETS variant transcription factor 7)
Homo sapiens, ChEA3 tissue library, retina

Content: genes co-expressed with the factor in samples of this tissue

Co-expressed genes (300):
RP11-598P20.3, UBE2FP3, RP11-110I1.5, PJVK, SLC26A1, GLUD1P3, PMCH, RP3-468K18.6, TUBA3D, RP11-290L1.4, REP15, CAB39P1, PHB1P9, NRBF2P5, CRYZP1, OCLM, CTAGE7P, RP11-381E24.1, PP2D1, ACMSD, ZNF602P, AC069282.6, MMP23B, RP11-113D6.10, OSTCP1,
FAM217A, PFN1P4, SUGT1P1, PRPS1P2, RP11-91P24.3, PTCHD3P1, RP11-392O18.2, ANKRD61, SPATA4, SEC14L1P1, CYCSP10, RP1-7G5.5, AC073415.2, RP3-405J10.5, TTC36, RP11-9E13.4, DUSP8P5, TMX2P1, RP11-317B17.4, RP11-490K7.4, ATP6V1G2-DDX39B, DFFBP1, SUGCT, HMGN2P27, RP11-777F6.3,
RP11-608O8.2, RP4-657E11.10, RP11-390G14.1, RP11-573M3.3, COX6CP13, LAGE3P1, SMCO3, RP11-87O11.1, CTD-2313N18.7, KRR1P1, AC012358.4, RPL12P25, RP3-425C14.6, TXNP6, DASS-161H22.6, RP11-427P5.3, ZHX1-C8orf76, RP11-210N13.1, RP11-335G20.7, RNF103-CHMP3, RP11-690I21.1, DUTP1, SLC25A14P1, RP11-52I18.1, RP11-508N12.3,
ZNF815P, HSPD1P11, AC011290.5, RP11-504G3.4, DUTP7, ACRV1, PDSS1P1, KRT18P63, SUMO4, RP11-307N16.6, RP11-631M21.7, RP11-568G11.4, RP11-252I14.2, INHA, PFN4, GLIPR1L1, RFESD, DUTP6, RP11-111F5.2, MAP6D1, RP1-39G22.4, SPATA24, FAM86HP, ZKSCAN8P1, NTAN1P2,
RP11-691F15.1, RP11-723O4.6, PHB1P4, RP11-263K4.1, RP11-207F8.1, RP11-271C24.3, CALM2P2, RP5-1142J19.2, ELOCP19, AC073410.1, RP11-340I6.6, RPLP1P13, AC005042.2, PFN1P6, TECRP1, RIMKLBP2, RP11-453E17.3, TAS2R20, VDAC1P7, AC010900.2, RP11-114F3.5, RP11-477E3.2, RHOQP1, ABT1P1, C9orf43,
MISFA, RP11-586E1.1, GNRH1, RP4-595K12.1, RP11-511H9.3, RP11-57B24.1, RP1-179N16.3, PNPT1P1, RP4-714D9.4, RP11-397J20.1, HMGN1P15, RAG2, AKR7A2P1, AC087350.1, PRDX2P3, RP11-474L23.3, RP3-382I10.7, PTP4A2P2, TCL1A, OSBPL9P4, RP1-228P16.1, APOM, RPL12P31, CTD-2248H3.1, RP11-474L11.5,
RP11-27I1.4, RPSAP41, EBAG9P1, RP11-477L16.2, RP11-30L15.4, RP11-562I5.2, RP11-613F22.6, RP3-415N12.1, RP11-3J10.7, RPL35AP23, RP11-673D15.8, RP11-484D2.3, RP11-108A14.2, HMGB1P35, RP11-380G5.3, RPL23AP64, LDHAL6FP, RPS2P41, RP11-708L7.9, CTC-436P18.5, NKX1-1, PCNPP1, CLDN20, RP5-966M1.7, ACOX3,
RP11-378J18.6, ACTG1P20, SPATA9, RP3-525L6.2, CD27, ENPP7P4, RP11-299J3.6, CTD-2062A1.2, RP11-810D13.1, PIGCP1, RP11-231P20.5, RPL39P26, ST3GAL1P1, RP11-478C6.2, RP11-476C8.2, RP11-39E3.4, CTD-2342N23.2, CAAP1, RP11-398A8.2, LRRC70, RP11-274B21.4, OSBPL9P5, RP11-39E3.5, RP11-71H17.1, CTD-2651C21.3,
TAF9BP1, RP11-381E24.4, SPDYA, CISH, TSEN15P2, CTD-2010I16.1, PTP4A1P6, COX6B1P5, AC064850.4, TSACC, GAPDHP62, RP11-274B21.3, RP11-577H5.1, RP11-2H8.4, MIPEPP3, COQ10BP2, TRIM60P18, TAS2R14, CHSY3, FCF1P5, CSNK2A3, RP11-841C19.1, TAS2R63P, CTD-2235C13.1, MTND4P15,
TRMT10A, TAS2R46, AURKAP1, RP11-224O19.4, TMEM234, COLEC11, NDUFB1P1, RP11-29B11.5, CTD-2302E22.5, BEND3P1, RP11-71C5.2, CTD-2301A4.3, FAM201B, VN1R42P, RP11-651K21.1, UBE2FP1, FOXD4L1, RP11-278C7.2, RP11-266K4.1, CTD-2381F24.1, RP11-445J14.1, ANGPTL3, RP11-293A21.2, C1GALT1P1, LRRIQ3,
SFR1, TSTD3P, RP11-631M6.2, TAS2R15P, RP11-420K10.1, RP11-278C7.1, HSPA8P3, RP11-627K11.3, RP1-121G13.3, LIPT2, RP11-307E17.9, WDR36, RBBP4P2, PPIHP1, RP11-397P13.7, RP3-509L4.3, DIPK2A, RBM22P4, RP11-458I4.2, TCEA1P4, AC007256.5, RPL31P52, RP11-536L3.4, AC002429.4, PIGFP2,
TUBB8P2, CTD-3236F5.1, RP11-611O2.3, RP11-452J6.2, RP11-815J4.6, TMEM81, TAS2R12P, FABP7P1, RP11-337A23.5, BOLA2P2, RP11-801G16.2, RP11-702C7.1, CPB2, RP11-119H12.4, CBX5P1, SUMO2P16, SLC2A3P4, OR2X1P, RP11-673D15.7, FDXACB1, PCDHGA1, MMP21, RP11-209D20.2, MSH4, TAS1R3
